Organism: Gallus gallus
Source: Gene Ontology annotations
Aspect: biological process
Evidence codes: IEA electronic annotation; TAS traceable author statement

Genes annotated directly (3):
- LY6E (lymphocyte antigen 6 complex, locus E): involved in, TAS PMID:19945479
- SHH (sonic hedgehog): involved in, IEA
- BMP4 (bone morphogenetic protein 4): involved in, IEA

Further genes annotated to more specific terms (1):
- A0A8V0XY91

GO term: lymphoid progenitor cell differentiation
The process in which a precursor cell type acquires the specialized features of a lymphoid progenitor cell. Lymphoid progenitor cells include progenitor cells for any of the lymphoid lineages.
Identifier: GO:0002320
Parent terms: is a hematopoietic progenitor cell differentiation
Child terms with annotated genes: pro-B cell differentiation (1)
